Organism: Danio rerio
Source: FishEnrichr library Phenotype GeneRIF Predicted zscore
Set type: genes predicted for the term from their co-expression with genes already linked to it

Genes (108):
abrab acvrl1 add3a adgra2 adgrg6 ahr2 angptl1a angptl2b bag3 cav1 cavin1b ccdc80 ccl25b cdh5 cdx1b col12a1b col1a1b col1a2 crb3a creb3l2 crip2 crispld2 csrp1a cxcl18b cyp17a1
dpt dusp6 ednraa egfra egr1 fn1b fosab fosl2 foxc1b gna13a hapln1a heg1 hspa12b ifitm1 igf2b il6st jag1b jdp2b kank2 kdm6ba kdr kdrl klf4 klf6a krt8
lama5 ldb2a lef1 lrp5 ltbp3 mafba mmp14a mmp14b mmp15a mmp2 msna mul2 musk mvp myo1cb myo1ea myod1 net1 nkx2-5 notch1b notch2 nphs1 ntn1a pdgfra pdgfrb
piezo1 prdm5 ptges ptgs2a rhoua runx2b scube1 sdc2 sdc4 sele serpine1 six1b smad7 socs3a spns2 spry4 srgap2 stat3 sulf1 tbx18 tcf21 tfpi2 tgfb1a tgfb2 tgfb3
tie1 timp2a tll1 tnfrsf1a urp1 vegfd wt1a wt1b

Set: central vein
